DTD1 (Saccharomyces cerevisiae): relations recorded in curated interaction databases

DTD1 interacts with CCR4 (BioGRID) [PMID 29158339]; NAB2 (BioGRID) [PMID 19840948]; SSA2 (IntAct) [PMID 16429126].